Organism: Homo sapiens
Source: ChEA3 tissue library, heart
Content: genes co-expressed with the factor in samples of this tissue

Co-expressed genes (300):
CCNT1 POLR3A INO80C LINS1 MCUR1 TUBGCP3 ZNF227 CASP14 ZNF365 CHMP4C EEF1A1P29 CTD-2161E19.1 VDAC1P2 ALG10B TRIM61 FTH1P20 PTPRT CEP97 DNAJC9 LRRC4B TNFSF4 GAPDHS BTN2A2 CROCCP3 TKFC
HDAC1 RORB FKRP UFD1 PLD2 CELSR2 ASPN AP5B1 DISP2 GLOD4 DPY19L3 KRR1 CTDSPL2 NME7 CEP250 UBXN2B HEMK1 HIRIP3 CTB-63M22.1 LIN37 ZNF609 SLC7A2 TBCEL CASC3 MAPK14
UBASH3B MRPL30 DVL2 SSX2IP DNAJC7 GABPA ZNF655 DR1 C2orf92 RNF20 C22orf39 MCM4 C1orf122 STXBP1 MAFG RNF40 EPRS1 DOCK1 WIZ STX12 C19orf47 HELZ UBQLN1 RALB ARL2
SNF8 RAB14 SSR4 LRIG2 SCAP MOB1A SNRPE ZFP90 MIEF1 TRA2B LETMD1 PLEKHA5 ATP2B1 CHP1 MCM3 SLC16A1 PPP4R2 SHMT2 TUSC3 GLO1 ARID1B NF1 SBF2 CTDSPL FRYL
SRSF3 BIRC2 CCNL2 NPIPA1 FERMT2 HECTD4 SMARCC2 HNRNPM HNRNPD RPL23 CORO1C PARVA TANGO2 NUCKS1 ZMYM2 CAMK2B TAF1D JTBP1 RP11-501C14.7 RP11-487I5.4 AGKP1 CTC-421K24.1 BNIP3P27 ENPP7P5 ZBTB38
SEC14L1 KLF3P1 TUBB1 ZBTB39 GPR50 RP11-201O14.2 C3orf62 AP000563.2 H2AC16 ENO1P2 PABPC1P1 RP11-8P13.1 AC008264.4 RPS3AP34 PGLYRP4 INSM1 PRIM1 RPS2P41 RP11-107F6.4 ACTL8 RPS12P27 FOLR1 KB-1907C4.2 SETP10 SRSF1
RPS3AP43 RP11-90D4.4 GPR19 ATP5MFP6 GPR179 CIT NKX3-1 TBL1Y RPL7P25 RP11-627K11.3 LSM12P1 TET3 DRC2 RP11-792A8.3 SKA1 RSL24D1P8 TSEN15P2 RP5-967N21.7 RP11-95J11.1 ARSDP1 ATP6V0A2 RP11-247I13.6 RP13-1056D16.2 RP11-161H23.10 RP11-201O14.1
MTND2P40 ZNF415P1 RP4-800M22.2 RP11-139K1.2 BNIP3P39 BMPER RSL24D1P3 RPL7AP65 RP11-820K3.4 RP11-349G13.1 NUCLEOLINP1 RP11-330L19.2 AMER3 RP11-43D4.2 CTA-331F8.1 NEMP1 RMND5A CBLN2 RP11-8H2.1 OTX1 RP11-567G24.1 H2AZP4 RRM2 RP11-615I2.3 SPDYE22P
PHB1P19 VN1R81P NPAS4 LYPD6 ARHGAP19-SLIT1 AC090286.2 RP11-357G3.1 TBCAP2 SENP1 HASPIN ANKRD61 RP11-537I16.2 RPL21P121 ZNF124 BNIP3P38 RP11-325L12.5 YPEL5P2 LAMA1 CSNK2A2 AC021876.4 MAK CBX5 ISL1 ZNF571 TXNP5
NRP2 RP11-551G24.2 RP11-539G18.1 LRIG3 KRT18 RP11-427P5.3 RP11-345I18.4 STOX1 TRIM71 BTBD18 SYT10 FSHR FXNP2 CASP2 RP11-357G3.2 RP11-333E13.2 RP1-145M24.1 DNAJC19P8 RP3-521E19.3 RP11-62J1.3 RFWD3 RBPMS RAD51AP1 RP11-175P13.3 ZNF93
MTND5P15 SLC6A2 GINS1 RPL7P17 CT45A10 AFF2 DCDC2B AC007394.3 ZFHX2 POLR2KP1 DIRAS1 RPL7AP71 MZT1P1 RP11-589M4.4 TPRKBP2 RP11-317B17.4 RNFT2 AL590762.6 TPM3P9 MRPL53P1 AC009014.3 DTL BRAP MCM10 GLI2
RP11-216N14.7 NUP155 RP11-129B9.1 XKR5 TMEM107 PRSS3P2 CYCSP11 ZNF85 RP11-598P20.3 DNAJB7 RP11-56H16.1 POLE EPHB2 RP11-366I13.3 SLC2A3 RPS3AP39 SPATA46 PRDM1 RPL27P12 BRI3BPP1 CTD-2301A4.3 RP11-235E17.5 DDIAS H2AZ1 FAM89A

Transcription factor: ZNF587B (zinc finger protein 587B)
